Disease: congenital disorder of glycosylation Ig
Species: Rattus norvegicus
Database: Alliance of Genome Resources disease annotations
Description: A congenital disorder of glycosylation I that is characterized by facial dysmorphism (prominent forehead, large ears, thin upper lip), generalized hypotonia, feeding difficulties, moderate to severe developmental delay, progressive microcephaly, frequent upper respiratory tract infections due to impaired immunity with decreased immunoglobulin levels, and decreased coagulation factors and has material basis in homozygous or compound heterozygous mutation in the gene encoding dolichyl-P-mannose:Man-7-GlcNAc-2-PP-dolichyl-alpha-6-mannosyltransferase on chromosome 22q13.
Identifier: DOID:0080559
Synonyms: ALG12-congenital disorder of glycosylation; ALG12-RELATED DISORDER; CDG1G; CDG Ig; CDGIg; congenital disorder of glycosylation 1g
Parent terms: is a congenital disorder of glycosylation type I; is a autosomal recessive disease
Evidence codes: IEA electronic annotation

Associated genes (1):
- Alg12 (ALG12, alpha-1,6-mannosyltransferase): implicated via orthology, IEA based on ALG12 (Hsa)
